Relations of Homo sapiens MEGF6 in curated interaction databases, through Pathway Commons

MEGF6 interacts with ATN1 (IntAct/BioGRID/HPRD) [PMID 16713569]; ATXN7 (IntAct/BioGRID) [PMID 21078624]; CACNA1A (IntAct/BioGRID) [PMID 21078624]; CRKL (IntAct/BioGRID) [PMID 18654987]; EGFR (IntAct/BioGRID) [PMID 20029029, 31980649]; GFI1B (IntAct/BioGRID/HPRD) [PMID 16713569]; HNRNPL (BioGRID) [PMID 28611215]; HOXA1 (IntAct/BioGRID) [PMID 21653829]; MBD1 (IntAct/BioGRID) [PMID 21653829]; MFAP5 (HPRD) [PMID 12122015]; NUFIP2 (IntAct/BioGRID) [PMID 21653829]; RNF123 (BioGRID) [PMID 29676528]; SHANK3 (IntAct/BioGRID) [PMID 21653829]; TOP3B (BioGRID) [PMID 35748872]; TP53 (BioGRID) [PMID 32807901].